CTP catabolic process (GO:0006254)
Homo sapiens, miEAA, GO Annotations indirect mature

microRNAs (54):
hsa-miR-4644, hsa-miR-195-5p, hsa-miR-3662, hsa-miR-6797-5p, hsa-miR-6856-5p, hsa-miR-17-5p, hsa-miR-15a-5p, hsa-miR-4728-5p, hsa-miR-215-5p, hsa-miR-4684-5p, hsa-miR-4270, hsa-miR-519d-3p, hsa-miR-4732-5p, hsa-miR-192-5p, hsa-miR-1321, hsa-miR-6510-5p, hsa-miR-4690-5p, hsa-miR-6758-5p, hsa-miR-149-3p, hsa-miR-20b-5p, hsa-miR-6127, hsa-miR-15b-5p, hsa-miR-6771-5p, hsa-miR-6760-5p, hsa-miR-20a-5p,
hsa-miR-8085, hsa-miR-6130, hsa-miR-4756-5p, hsa-miR-4779, hsa-miR-1249-5p, hsa-miR-100-3p, hsa-miR-3616-3p, hsa-miR-6731-5p, hsa-miR-942-5p, hsa-miR-6129, hsa-miR-4761-3p, hsa-miR-26b-5p, hsa-miR-185-5p, hsa-miR-6133, hsa-miR-16-5p, hsa-miR-6883-5p, hsa-miR-3646, hsa-miR-6806-3p, hsa-miR-6785-5p, hsa-miR-4739, hsa-miR-4306, hsa-miR-127-5p, hsa-miR-106b-5p, hsa-miR-4441, hsa-miR-2278,
hsa-miR-3928-5p, hsa-miR-4510, hsa-miR-93-5p, hsa-miR-6754-5p
